# GRID2IP

Organism: Homo sapiens
Source: miEAA, miRTarBase mature

microRNAs (7):
- hsa-miR-2054
- hsa-miR-4701-5p
- hsa-miR-588
- hsa-miR-663b
- hsa-miR-6865-3p
- hsa-miR-7108-5p
- hsa-miR-93-5p
